G protein-coupled glutamate receptor signaling pathway
Drosophila melanogaster, Gene Ontology annotations

A G protein-coupled receptor signaling pathway initiated by glutamate binding to its receptor on the surface of a target cell, and ending with the regulation of a downstream cellular process.

Identifier: GO:0007216
Synonyms: G-protein coupled glutamate receptor signaling pathway; metabotropic glutamate receptor signaling pathway; metabotropic glutamate receptor signalling pathway
Parent terms: is a G protein-coupled receptor signaling pathway; is a glutamate receptor signaling pathway
Child terms with annotated genes: adenylate cyclase-inhibiting G protein-coupled glutamate receptor signaling pathway (2)
Aspect: biological process
Evidence codes: IBA biological aspect of ancestor; IDA direct assay; IEA electronic annotation; ISS sequence or structural similarity

Genes annotated directly (2):
- homer (homer): involved in, IEA; IBA
- mGluR (metabotropic Glutamate Receptor): involved in, IDA PMID:10821630; IBA; ISS PMID:10908591

Further genes annotated to more specific terms (1):
boss
